Set: eif2ak3
Organism: Homo sapiens
Source: Harmonizome dataset GeneRIF Biological Term Annotations
Set type: biological term
Association: gene-biological term associations from literature-supported statements describing functions of genes
Measurement: association by literature curation
eukaryotic translation initiation factor 2-alpha kinase 3. The protein encoded by this gene phosphorylates the alpha subunit of eukaryotic translation-initiation factor 2 (EIF2), leading to its inactivation, and thus to a rapid reduction of translational initiation and repression of global protein synthesis. It is a type I membrane protein located in the endoplasmic reticulum (ER), where it is induced by ER stress caused by malfolded proteins. Mutations in this gene are associated with Wolcott-Rallison syndrome. [provided by RefSeq, Jan 2010] (NCBI Entrez Gene Database, 9451)

Genes (2):
MOBP, EIF2AK3
